Disease: short-rib thoracic dysplasia 19 with or without polydactyly
Species: Homo sapiens
Database: GenCC gene-disease validity submissions
Identifier: MONDO:0033485

Genes (1):
- IFT81 (intraflagellar transport 81): moderate (autosomal recessive, ClinGen) PMID:22118932 PMID:23990561; strong (autosomal recessive, Labcorp Genetics (formerly Invitae)) PMID:26275418 PMID:27666822; strong (autosomal recessive, PanelApp Australia) PMID:26275418 PMID:27666822
